Ficedula albicollis: curated Gene Ontology annotations
Source: UniProt-GOA
Evidence codes: IPI physical interaction; ISS sequence or structural similarity

11-cis retinal binding (molecular function, GO:0005502)
- OPN5 (Opsin-5): enables, ISS

DNA binding, bending (molecular function, GO:0008301)
- HMGB1 (HMG box domain-containing protein): enables, ISS
- HMGB2 (High mobility group protein B2): enables, ISS

DNA-binding transcription factor binding (molecular function, GO:0140297)
- SKI (Ski oncogene): enables, ISS
- EIF4E (Eukaryotic translation initiation factor 4E): enables, ISS
- SKIL (c-SKI SMAD4-binding domain-containing protein): enables, ISS

G protein-coupled photoreceptor activity (molecular function, GO:0008020)
- OPN5: enables, ISS

G protein-coupled receptor activity (molecular function, GO:0004930)
- LOC101821578 (G-protein coupled receptors family 1 profile domain-containing protein): enables, ISS

all-trans retinal binding (molecular function, GO:0005503)
- OPN5: enables, ISS

alpha-actinin binding (molecular function, GO:0051393)
- VCL (Vinculin): enables, ISS

amyloid-beta binding (molecular function, GO:0001540)
- TGFB2 (Transforming growth factor beta): enables, ISS

aralkylamine N-acetyltransferase activity (molecular function, GO:0004059)
- AANAT (Serotonin N-acetyltransferase): enables, ISS (occurs in pineal body)

bubble DNA binding (molecular function, GO:0000405)
- HMGB1: enables, ISS

carbon monoxide binding (molecular function, GO:0070025)
- U3KAR6 (superoxide dismutase): enables, ISS

cis-regulatory region sequence-specific DNA binding (molecular function, GO:0000987)
- HMGB2: enables, ISS

core promoter sequence-specific DNA binding (molecular function, GO:0001046)
- AHRR (Aryl hydrocarbon receptor repressor): enables, ISS

creatine kinase activity (molecular function, GO:0004111)
- CKB (creatine kinase): enables, ISS

enzyme binding (molecular function, GO:0019899)
- EIF4E: enables, ISS

eukaryotic initiation factor 4G binding (molecular function, GO:0031370)
- EIF4E: enables, ISS

four-way junction DNA binding (molecular function, GO:0000400)
- HMGB1: enables, ISS
- HMGB2: enables, ISS

identical protein binding (molecular function, GO:0042802)
- TGFB3 (Transforming growth factor beta-3 proprotein): enables, ISS
- TRPM8 (Transient receptor potential cation channel subfamily M member 8): enables, IPI with UniProtKB:U3JD03 PMID:29217583; enables, IPI with UniProtKB:U3JD03 PMID:30733385

muscle alpha-actinin binding (molecular function, GO:0051371)
- VCL: enables, ISS

oxygen binding (molecular function, GO:0019825)
- U3KAR6: enables, ISS

peptide hormone binding (molecular function, GO:0017046)
- LOC101821578: enables, ISS

phosphatidylinositol-4,5-bisphosphate phospholipase C activity (molecular function, GO:0004435)
- PLCB1 (1-phosphatidylinositol 4,5-bisphosphate phosphodiesterase): enables, ISS

protein domain specific binding (molecular function, GO:0019904)
- SKI: enables, ISS
- SKIL: enables, ISS

protein heterodimerization activity (molecular function, GO:0046982)
- AHRR: enables, ISS

protein homodimerization activity (molecular function, GO:0042803)
- VCL: enables, ISS
- RHO (Rhodopsin): enables, ISS
- TGFB2: enables, ISS
- SKI: enables, ISS
- SKIL: enables, ISS

scaffold protein binding (molecular function, GO:0097110)
- VCL: enables, ISS

sequence-specific DNA binding (molecular function, GO:0043565)
- SKI: enables, ISS
- SKIL: enables, ISS

signaling receptor binding (molecular function, GO:0005102)
- TGFB2: enables, ISS

supercoiled DNA binding (molecular function, GO:0097100)
- HMGB1: enables, ISS

transcription corepressor activity (molecular function, GO:0003714)
- HDAC3 (Histone deacetylase 3): enables, ISS

transforming growth factor beta binding (molecular function, GO:0050431)
- TGFB3: enables, ISS
- TGFBR1 (TGF-beta receptor type-1): enables, ISS
- TGFBR2 (Serine/threonine-protein kinase receptor): enables, ISS

transforming growth factor beta receptor activity, type I (molecular function, GO:0005025)
- TGFBR1: enables, ISS

transforming growth factor beta receptor binding (molecular function, GO:0005160)
- TGFB2: enables, ISS

transmembrane signaling receptor activity (molecular function, GO:0004888)
- LOC101821578: enables, ISS

type I transforming growth factor beta receptor binding (molecular function, GO:0034713)
- TGFB3: enables, ISS
- TGFBR2: enables, ISS

type II transforming growth factor beta receptor binding (molecular function, GO:0005114)
- TGFB3: enables, ISS
- TGFB2: enables, ISS

type III transforming growth factor beta receptor binding (molecular function, GO:0034714)
- TGFB3: enables, ISS
- TGFB2: enables, ISS

tyrosine 3-monooxygenase activity (molecular function, GO:0004511)
- TH (Tyrosine 3-monooxygenase): enables, ISS

vinculin binding (molecular function, GO:0017166)
- VCL: enables, ISS
- PXN (Paxillin): enables, ISS

Z disc (cellular component, GO:0030018)
- VCL: located in, ISS (part of skeletal muscle myoblast)

actin cytoskeleton (cellular component, GO:0015629)
- VCL: located in, ISS

apical part of cell (cellular component, GO:0045177)
- HCRTR2 (Orexin receptor type 2): located in, ISS (part of proventriculus; part of mesentery of jejunum; part of ileal epithelium; part of caecum epithelium; part of nerve fiber)
- PYGL (Alpha-1,4 glucan phosphorylase): located in, ISS (part of retinal ganglion cell)

axon (cellular component, GO:0030424)
- LOC101818819 (Neuronal acetylcholine receptor subunit alpha-7): located in, ISS (part of midbrain; part of diencephalic nucleus; part of neuropil)
- CHRNB2 (Cholinergic receptor nicotinic beta 2 subunit): located in, ISS (part of midbrain; part of diencephalic nucleus; part of neuropil)

brush border (cellular component, GO:0005903)
- VCL: located in, ISS

cell body (cellular component, GO:0044297)
- ACTA1 (Actin alpha 1, skeletal muscle): located in, ISS (part of mesenchymal stem cell)
- ACTA2 (Actin alpha 2, smooth muscle): located in, ISS (part of mesenchymal stem cell)
- ACTC1 (Actin alpha cardiac muscle 1): located in, ISS (part of mesenchymal stem cell)

cell leading edge (cellular component, GO:0031252)
- CSRP1 (Cysteine and glycine-rich protein 1): located in, ISS

cell periphery (cellular component, GO:0071944)
- POPDC1 (POPDC1-3 domain-containing protein): located in, ISS (part of epicardium; part of epithelium; part of tunica media of artery)

chromatin (cellular component, GO:0000785)
- HMGB2: located in, ISS

cytoplasm (cellular component, GO:0005737)
- OPN5: located in, ISS
- ACTA1: located in, ISS (part of mesenchymal stem cell)
- LOC101818819: located in, ISS (part of midbrain; part of diencephalic nucleus; part of neuropil)
- HSP90AA1 (Histidine kinase/HSP90-like ATPase domain-containing protein): located in, ISS
- TH: located in, ISS (part of adrenal medulla)
- POPDC1: located in, ISS
- ACTA2: located in, ISS (part of mesenchymal stem cell)
- U3KAR6: located in, ISS (part of pigmented layer of retina; part of outer plexiform layer of retina; part of retinal ganglion cell; part of camera-type eye photoreceptor cell)
- CHRNB2: located in, ISS (part of midbrain; part of diencephalic nucleus; part of neuropil)
- HMGB2: located in, ISS
- ACTC1: located in, ISS (part of mesenchymal stem cell)
- EIF4E: located in, ISS
- CSRP1: located in, ISS

cytoskeleton (cellular component, GO:0005856)
- ACTB (Actin, cytoplasmic 1): located in, ISS

cytosol (cellular component, GO:0005829)
- CRY1 (Cryptochrome-1): located in, ISS (part of retinal cone cell)

dendrite (cellular component, GO:0030425)
- LOC101818819: located in, ISS (part of midbrain; part of diencephalic nucleus; part of neuropil)
- CHRNB2: located in, ISS (part of midbrain; part of diencephalic nucleus; part of neuropil)

dense body (cellular component, GO:0097433)
- ACTB: located in, ISS
- DES (Desmin): located in, ISS

endoplasmic reticulum membrane (cellular component, GO:0005789)
- POPDC1: located in, ISS

extracellular matrix (cellular component, GO:0031012)
- TGFB3: located in, ISS
- TGFB2: located in, ISS

extracellular region (cellular component, GO:0005576)
- CKB: located in, ISS
- TGFB2: located in, ISS
- MSTN (Growth/differentiation factor 8): located in, ISS
- HMGB2: located in, ISS

filopodium (cellular component, GO:0030175)
- ACTA1: located in, ISS (part of mesenchymal stem cell)
- ACTA2: located in, ISS (part of mesenchymal stem cell)
- ACTC1: located in, ISS (part of mesenchymal stem cell)

focal adhesion (cellular component, GO:0005925)
- VCL: located in, ISS
- ACTB: located in, ISS
- PXN: located in, ISS
- CSRP1: located in, ISS

inner dense plaque of desmosome (cellular component, GO:0090637)
- VCL: located in, ISS

intermediate filament (cellular component, GO:0005882)
- DES: located in, ISS

lamellipodium (cellular component, GO:0030027)
- ACTA1: located in, ISS (part of mesenchymal stem cell)
- ACTA2: located in, ISS (part of mesenchymal stem cell)
- ACTC1: located in, ISS (part of mesenchymal stem cell)

membrane (cellular component, GO:0016020)
- GNAT1 (G protein subunit alpha transducin 1): located in, ISS (part of pinealocyte; part of pineal body)
- TGFBR1: located in, ISS
- POPDC1: located in, ISS
- TGFBR2: located in, ISS

muscle tendon junction (cellular component, GO:0005927)
- VCL: located in, ISS (part of latissimus dorsi muscle; part of muscle cell)

neuromuscular junction (cellular component, GO:0031594)
- VCL: located in, ISS (part of latissimus dorsi muscle; part of muscle cell)

nucleus (cellular component, GO:0005634)
- ACTR6 (Actin-related protein 6): located in, ISS
- ESR1 (Estrogen receptor): located in, ISS (part of left ovary; part of germinal epithelium of ovary; part of primordial ovarian follicle; part of granulosa cell layer; part of right ovary)
- HSP90AA1: located in, ISS
- HMGB2: located in, ISS
- SKI: located in, ISS
- SKIL: located in, ISS
- PROX1 (Prospero domain-containing protein): located in, ISS

outer dense plaque of desmosome (cellular component, GO:0090636)
- VCL: located in, ISS; located in, ISS (part of latissimus dorsi muscle; part of muscle cell; adjacent to sarcolemma)

perikaryon (cellular component, GO:0043204)
- OPN5: located in, ISS
- LOC101818819: located in, ISS (part of midbrain; part of diencephalic nucleus; part of neuropil)
- CHRNB2: located in, ISS (part of midbrain; part of diencephalic nucleus; part of neuropil)

perinuclear region of cytoplasm (cellular component, GO:0048471)
- HCRTR2: located in, ISS (part of proventriculus; part of mesentery of jejunum; part of ileal epithelium; part of caecum epithelium; part of nerve fiber)
- PYGL: located in, ISS (part of inner nuclear layer of retina)
- POPDC1: located in, ISS
- EIF4E: located in, ISS

photoreceptor disc membrane (cellular component, GO:0097381)
- CRY1: located in, ISS (part of retinal cone cell)

photoreceptor outer segment (cellular component, GO:0001750)
- OPN5: located in, ISS
- RHO: located in, ISS (part of retina)

photoreceptor outer segment membrane (cellular component, GO:0042622)
- CRY1: located in, ISS (part of retinal cone cell)

plasma membrane (cellular component, GO:0005886)
- LOC101808355 (Actin gamma 1): located in, ISS
- PRKCA (Protein kinase C): located in, ISS
- VCL: located in, ISS
- ACTB: located in, ISS
- PXN: located in, ISS
- POPDC1: located in, ISS
- LOC101821578: located in, ISS

sarcolemma (cellular component, GO:0042383)
- VCL: located in, ISS (part of skeletal muscle myoblast)

skeletal muscle myofibril (cellular component, GO:0098723)
- VCL: located in, ISS (part of skeletal muscle myoblast); located in, ISS (part of latissimus dorsi muscle; part of muscle cell)

stress fiber (cellular component, GO:0001725)
- VCL: located in, ISS
- PXN: located in, ISS
- CSRP1: located in, ISS

terminal web (cellular component, GO:1990357)
- VCL: located in, ISS

transcription regulator complex (cellular component, GO:0005667)
- AHRR: part of, ISS
- SKI: part of, ISS
- SKIL: part of, ISS

zonula adherens (cellular component, GO:0005915)
- VCL: located in, ISS

DNA geometric change (biological process, GO:0032392)
- HMGB1: involved in, ISS
- HMGB2: involved in, ISS

absorption of UV light (biological process, GO:0016039)
- OPN5: involved in, ISS

absorption of visible light (biological process, GO:0016038)
- OPN5: involved in, ISS
- LOC101809282 (Rhodopsin): involved in, ISS

activin receptor signaling pathway (biological process, GO:0032924)
- TGFBR1: involved in, ISS

atrioventricular valve formation (biological process, GO:0003190)
- OLFM1 (Olfactomedin-like domain-containing protein): involved in, ISS

calcium-mediated signaling (biological process, GO:0019722)
- LOC101821578: involved in, ISS

cardiac epithelial to mesenchymal transition (biological process, GO:0060317)
- TGFB2: involved in, ISS
- TGFBR1: involved in, ISS
- OLFM1: involved in, ISS
- TGFBR2: involved in, ISS

cardiac muscle cell proliferation (biological process, GO:0060038)
- TGFB2: involved in, ISS

cardioblast differentiation (biological process, GO:0010002)
- TGFB2: involved in, ISS

cell activation (biological process, GO:0001775)
- TGFBR2: involved in, ISS

cell migration (biological process, GO:0016477)
- TGFB2: involved in, ISS

cell morphogenesis (biological process, GO:0000902)
- TGFB2: involved in, ISS

cell-cell junction organization (biological process, GO:0045216)
- TGFB3: involved in, ISS
- TGFB2: involved in, ISS

chondrocyte development (biological process, GO:0002063)
- BMPR1B (receptor protein serine/threonine kinase): involved in, ISS

collagen fibril organization (biological process, GO:0030199)
- TGFB2: involved in, ISS

courtship behavior (biological process, GO:0007619)
- TH: involved in, ISS

defense response to Gram-negative bacterium (biological process, GO:0050829)
- HMGB2: involved in, ISS

defense response to Gram-positive bacterium (biological process, GO:0050830)
- HMGB2: involved in, ISS

detection of hypoxia (biological process, GO:0070483)
- TGFB3: involved in, ISS

embryonic digestive tract development (biological process, GO:0048566)
- TGFB2: involved in, ISS

endochondral bone morphogenesis (biological process, GO:0060350)
- BMPR2 (receptor protein serine/threonine kinase): involved in, ISS
- BMPR1B: involved in, ISS

endothelial cell activation (biological process, GO:0042118)
- TGFBR1: involved in, ISS

epithelial cell differentiation (biological process, GO:0030855)
- TGFB2: acts upstream of, ISS

epithelial to mesenchymal transition (biological process, GO:0001837)
- TGFB2: involved in, ISS

epithelial to mesenchymal transition involved in coronary vasculature morphogenesis (biological process, GO:0003201)
- POPDC1: involved in, ISS (occurs in proepicardium)

epithelium migration (biological process, GO:0090132)
- POPDC1: involved in, ISS (occurs in proepicardium)

extrinsic apoptotic signaling pathway (biological process, GO:0097191)
- TGFB2: involved in, ISS

eye development (biological process, GO:0001654)
- TGFB2: involved in, ISS
- TGFBR2: involved in, ISS

face morphogenesis (biological process, GO:0060325)
- TGFB3: involved in, ISS

glial cell migration (biological process, GO:0008347)
- TGFB2: involved in, ISS

grooming behavior (biological process, GO:0007625)
- TH: involved in, ISS

heart development (biological process, GO:0007507)
- TGFB2: involved in, ISS
- TGFBR1: involved in, ISS
- TGFBR2: involved in, ISS

heart morphogenesis (biological process, GO:0003007)
- TGFB2: involved in, ISS

heat generation (biological process, GO:0031649)
- PRKAA1 (5'-AMP-activated protein kinase catalytic subunit alpha-1): involved in, ISS

inflammatory response to antigenic stimulus (biological process, GO:0002437)
- HMGB2: involved in, ISS

intracellular signal transduction (biological process, GO:0035556)
- TGFBR1: involved in, ISS

light absorption (biological process, GO:0016037)
- RHO: involved in, ISS
- LOC101809282: involved in, ISS

lung development (biological process, GO:0030324)
- TGFBR2: involved in, ISS

mesenchymal cell differentiation (biological process, GO:0048762)
- TGFBR1: involved in, ISS
- TGFBR2: involved in, ISS

mesenchyme migration (biological process, GO:0090131)
- ACTA1: involved in, ISS
- ACTA2: involved in, ISS
- ACTC1: involved in, ISS

muscle cell proliferation (biological process, GO:0033002)
- MSTN: involved in, ISS

negative regulation of DNA-templated transcription (biological process, GO:0045892)
- AHRR: involved in, ISS
- SKIL: involved in, ISS

negative regulation of appetite (biological process, GO:0032099)
- GCG (Glucagon / GIP / secretin / VIP family domain-containing protein): involved in, ISS

negative regulation of cell growth (biological process, GO:0030308)
- TGFB2: involved in, ISS

negative regulation of cell population proliferation (biological process, GO:0008285)
- TGFB3: involved in, ISS
- TGFB2: involved in, ISS

negative regulation of chondrocyte proliferation (biological process, GO:1902731)
- BMPR1B: involved in, ISS

negative regulation of epithelial cell proliferation (biological process, GO:0050680)
- TGFB2: involved in, ISS

negative regulation of gene expression (biological process, GO:0010629)
- HGF (Hepatocyte growth factor): involved in, ISS (occurs in skeletal muscle satellite cell); involved in, ISS
- HMGB2: involved in, ISS
- OLFM1: involved in, ISS

negative regulation of insulin secretion (biological process, GO:0046676)
- IGF1 (Insulin-like domain-containing protein): involved in, ISS

negative regulation of macrophage cytokine production (biological process, GO:0010936)
- TGFB3: involved in, ISS
- TGFB2: involved in, ISS

negative regulation of myoblast proliferation (biological process, GO:2000818)
- MSTN: involved in, ISS

negative regulation of satellite cell differentiation (biological process, GO:1902725)
- HGF: involved in, ISS
- GPC1 (Glypican-1): involved in, ISS
- MSTN: involved in, ISS

negative regulation of skeletal muscle satellite cell proliferation (biological process, GO:1902723)
- GPC1: involved in, ISS
- MSTN: involved in, ISS

positive regulation of DNA-templated transcription (biological process, GO:0045893)
- TGFB3: involved in, ISS
- TGFBR1: involved in, ISS

positive regulation of SMAD protein signal transduction (biological process, GO:0060391)
- TGFB2: involved in, ISS

positive regulation of cardioblast differentiation (biological process, GO:0051891)
- TGFB2: involved in, ISS

positive regulation of cartilage development (biological process, GO:0061036)
- BMPR2: involved in, ISS
- BMPR1B: involved in, ISS

positive regulation of cell adhesion mediated by integrin (biological process, GO:0033630)
- TGFB2: involved in, ISS

positive regulation of cell migration (biological process, GO:0030335)
- TGFBR2: involved in, ISS

positive regulation of cell population proliferation (biological process, GO:0008284)
- TGFB3: involved in, ISS
- TGFB2: involved in, ISS

positive regulation of collagen biosynthetic process (biological process, GO:0032967)
- TGFB3: involved in, ISS

positive regulation of endothelial cell proliferation (biological process, GO:0001938)
- TGFBR1: involved in, ISS

positive regulation of epithelial cell migration (biological process, GO:0010634)
- TGFB2: involved in, ISS

positive regulation of epithelial to mesenchymal transition (biological process, GO:0010718)
- TGFB3: involved in, ISS
- TGFB2: involved in, ISS
- OLFM1: involved in, ISS
- TGFBR2: involved in, ISS

positive regulation of gene expression (biological process, GO:0010628)
- ACTA1: involved in, ISS (has input UniProtKB:E1C3A6)
- HGF: involved in, ISS (occurs in skeletal muscle satellite cell); involved in, ISS
- ESR1: involved in, ISS
- TGFBR1: involved in, ISS
- ACTA2: involved in, ISS (has input UniProtKB:E1C3A6)
- HMGB2: involved in, ISS
- ACTC1: involved in, ISS (has input UniProtKB:E1C3A6)
- OLFM1: involved in, ISS

positive regulation of heart contraction (biological process, GO:0045823)
- TGFB2: involved in, ISS

positive regulation of integrin biosynthetic process (biological process, GO:0045726)
- TGFB2: acts upstream of, ISS

positive regulation of neuron apoptotic process (biological process, GO:0043525)
- TGFB2: involved in, ISS

positive regulation of peptide hormone secretion (biological process, GO:0090277)
- IGF1: involved in, ISS

positive regulation of phosphatidylinositol 3-kinase/protein kinase B signal transduction (biological process, GO:0051897)
- TGFB2: involved in, ISS

positive regulation of protein catabolic process (biological process, GO:0045732)
- IGF1: involved in, ISS

positive regulation of protein phosphorylation (biological process, GO:0001934)
- HGF: involved in, ISS (occurs in skeletal muscle satellite cell)

positive regulation of protein secretion (biological process, GO:0050714)
- TGFB2: involved in, ISS

positive regulation of skeletal muscle satellite cell differentiation (biological process, GO:1902726)
- GPC1: involved in, ISS

positive regulation of skeletal muscle satellite cell proliferation (biological process, GO:1902724)
- HGF: involved in, ISS
- GPC1: involved in, ISS

positive regulation of stress-activated MAPK cascade (biological process, GO:0032874)
- TGFB2: involved in, ISS

positive regulation of timing of catagen (biological process, GO:0051795)
- TGFB2: involved in, ISS

protein homooligomerization (biological process, GO:0051260)
- POPDC1: involved in, ISS

protein homotrimerization (biological process, GO:0070207)
- RHO: involved in, ISS

proteoglycan biosynthetic process (biological process, GO:0030166)
- BMPR2: involved in, ISS
- BMPR1B: involved in, ISS

regulation of cell population proliferation (biological process, GO:0042127)
- TGFB2: involved in, ISS

regulation of epithelial to mesenchymal transition (biological process, GO:0010717)
- TGFBR1: involved in, ISS

regulation of gene expression (biological process, GO:0010468)
- TGFBR1: involved in, ISS

regulation of neurogenesis (biological process, GO:0050767)
- HMGB2: involved in, ISS

regulation of stem cell proliferation (biological process, GO:0072091)
- HMGB2: involved in, ISS

regulation of transforming growth factor beta2 production (biological process, GO:0032909)
- TGFB2: involved in, ISS

response to acadesine (biological process, GO:1904101)
- PRKAA1: involved in, ISS

response to antibiotic (biological process, GO:0046677)
- HSP90AA1: involved in, ISS

response to cold (biological process, GO:0009409)
- HSP90AA1: involved in, ISS
- HSPD1 (60 kDa heat shock protein, mitochondrial): involved in, ISS

response to dexamethasone (biological process, GO:0071548)
- SLC2A1 (Solute carrier family 2, facilitated glucose transporter member 1): involved in, ISS (occurs in myoblast)

response to growth hormone (biological process, GO:0060416)
- AKT1 (RAC-alpha serine/threonine-protein kinase): involved in, ISS
- TH: involved in, ISS (occurs in brain)

response to heat (biological process, GO:0009408)
- HSP90AA1: involved in, ISS

response to hypoxia (biological process, GO:0001666)
- TGFB3: involved in, ISS

response to insulin (biological process, GO:0032868)
- SLC2A1: involved in, ISS (occurs in myoblast)

response to insulin-like growth factor stimulus (biological process, GO:1990418)
- AKT1: involved in, ISS
- IGF1: involved in, ISS

response to light stimulus (biological process, GO:0009416)
- GNAT1: involved in, ISS (part of pinealocyte; part of pineal body)

response to lipopolysaccharide (biological process, GO:0032496)
- HMGB2: involved in, ISS

response to progesterone (biological process, GO:0032570)
- TGFB3: involved in, ISS
- TGFB2: involved in, ISS

response to wounding (biological process, GO:0009611)
- TGFB2: involved in, ISS

salivary gland morphogenesis (biological process, GO:0007435)
- TGFB3: involved in, ISS
- TGFB2: involved in, ISS

signal transduction (biological process, GO:0007165)
- TGFB2: involved in, ISS

signaling (biological process, GO:0023052)
- TGFB2: involved in, ISS

social behavior (biological process, GO:0035176)
- TH: involved in, ISS

transforming growth factor beta receptor signaling pathway (biological process, GO:0007179)
- TGFB3: involved in, ISS
- TGFB2: involved in, ISS
- TGFBR1: involved in, ISS

vocalization behavior (biological process, GO:0071625)
- TH: involved in, ISS
